# rprd1a

Organism: Homo sapiens
Source: Harmonizome dataset GeneRIF Biological Term Annotations
Set type: biological term
Association: gene-biological term associations from literature-supported statements describing functions of genes
Measurement: association by literature curation

regulation of nuclear pre-mRNA domain containing 1A. This gene encodes a cell-cycle and transcription regulatory protein. The encoded protein interacts with the cell cycle inhibitor cyclin-dependent kinase 4 inhibitor B and may function as a negative regulator of G(1)/S phase progression. This protein also forms homo- and hetrodimers with the protein, regulation of nuclear pre-mRNA domain-containing protein 1B, to form a scaffold that interacts with the C-terminal domain of RNA polymerase II subunit B1 and regulates several aspects of transcription. Alternate splicing results in multiple transcript variants. A pseudogene of this gene is found on chromosome 16. [provided by RefSeq, Dec 2014] (NCBI Entrez Gene Database, 55197)

Genes (2):
RPRD1A, RPRD1B
